# regulation of cell-substrate adhesion (GO:0010810)

Organism: Danio rerio
Source: FishEnrichr library GO Biological Process 2018
Set type: genes annotated to a Gene Ontology biological process

Genes (10):
ch1073-291c23, mmrn2b, emilin2b, emilin3b, emilin3a, mmrn2a, emilin1a, agr2, emilin2a, emilin1b
